# MP_DECREASED_ADRENALINE_LEVEL

Organism: Mus musculus
Source: MSigDB 2026.2.Mm, Mammalian Phenotype Ontology

less than the normal amount of adrenaline, a catecholamine hormone that stimulates the adrenergic receptors and that causes systemic vasoconstriction and gastrointestinal relaxation, stimulates the heart, and dilates bronchi and cerebral vessels

Members (15):
Adcyap1, Arrdc3, Bmal1, C2cd5, Chga, Chgb, Crh, Cyp11a1, Egln3, Mc2r, Npas2, Nr3c1, Pnmt, Pomc, Rims2

Exact source: MP:0030762
